Organism: Mus musculus
Source: miEAA, miRTarBase mature

microRNAs (1):
- mmu-miR-34b-5p

microRNA set: Usp4
